# negative regulation of cell division (GO:0051782)

Organism: Homo sapiens
Source: miEAA, GO Annotations indirect mature

microRNAs (389):
hsa-miR-629-5p, hsa-miR-5688, hsa-miR-4717-3p, hsa-miR-3126-3p, hsa-miR-6864-3p, hsa-miR-4741, hsa-miR-184, hsa-miR-6735-5p, hsa-miR-4699-3p, hsa-miR-2861, hsa-miR-2054, hsa-miR-6749-3p, hsa-miR-23b-3p, hsa-miR-424-5p, hsa-miR-18a-5p, hsa-miR-7162-3p, hsa-miR-93-5p, hsa-miR-4443, hsa-miR-193b-3p, hsa-miR-4432, hsa-miR-3975, hsa-miR-101-5p, hsa-miR-320a-3p, hsa-miR-3189-3p, hsa-miR-16-1-3p,
hsa-miR-6778-3p, hsa-miR-34b-5p, hsa-miR-4796-3p, hsa-miR-449c-5p, hsa-miR-30c-5p, hsa-miR-548b-3p, hsa-miR-499a-3p, hsa-miR-766-3p, hsa-miR-3157-5p, hsa-miR-4507, hsa-miR-16-2-3p, hsa-miR-27a-3p, hsa-miR-4290, hsa-miR-30e-3p, hsa-miR-561-3p, hsa-miR-514a-3p, hsa-miR-6878-5p, hsa-miR-3175, hsa-miR-195-3p, hsa-miR-4511, hsa-miR-429, hsa-miR-18a-3p, hsa-miR-186-3p, hsa-miR-6849-3p, hsa-miR-23c,
hsa-miR-335-5p, hsa-miR-6765-5p, hsa-miR-148b-3p, hsa-miR-216a-3p, hsa-miR-1298-3p, hsa-miR-514b-5p, hsa-miR-769-5p, hsa-miR-4668-5p, hsa-miR-7-5p, hsa-miR-92a-1-5p, hsa-miR-30a-3p, hsa-miR-6845-5p, hsa-let-7g-5p, hsa-miR-34b-3p, hsa-miR-122-5p, hsa-miR-504-3p, hsa-miR-25-3p, hsa-miR-3940-5p, hsa-miR-29b-3p, hsa-miR-4518, hsa-miR-18b-5p, hsa-miR-130b-3p, hsa-miR-224-5p, hsa-miR-449b-5p, hsa-miR-484,
hsa-miR-423-5p, hsa-miR-526b-3p, hsa-miR-3158-3p, hsa-miR-6741-3p, hsa-miR-130a-5p, hsa-miR-125a-3p, hsa-miR-497-5p, hsa-miR-6771-3p, hsa-miR-520a-3p, hsa-miR-454-3p, hsa-miR-302a-3p, hsa-miR-5006-3p, hsa-miR-512-5p, hsa-miR-6134, hsa-miR-6762-5p, hsa-miR-5193, hsa-miR-183-5p, hsa-miR-20b-5p, hsa-miR-2277-3p, hsa-miR-3620-5p, hsa-miR-4746-3p, hsa-miR-192-5p, hsa-miR-573, hsa-miR-4513, hsa-miR-6836-3p,
hsa-miR-3929, hsa-miR-662, hsa-miR-298, hsa-miR-130a-3p, hsa-let-7a-5p, hsa-miR-889-5p, hsa-miR-4510, hsa-miR-148a-5p, hsa-miR-7114-3p, hsa-miR-6857-3p, hsa-miR-1537-5p, hsa-miR-4649-5p, hsa-miR-194-3p, hsa-miR-1294, hsa-miR-3118, hsa-miR-106b-5p, hsa-miR-3934-3p, hsa-miR-302c-3p, hsa-miR-622, hsa-miR-5197-5p, hsa-miR-495-3p, hsa-miR-4476, hsa-miR-155-3p, hsa-miR-2116-3p, hsa-miR-6720-5p,
hsa-miR-520e-3p, hsa-miR-92a-2-5p, hsa-miR-520d-3p, hsa-miR-6086, hsa-miR-25-5p, hsa-miR-7703, hsa-miR-4662b, hsa-miR-6761-5p, hsa-miR-3202, hsa-let-7d-5p, hsa-miR-711, hsa-miR-4691-5p, hsa-miR-6855-3p, hsa-miR-508-5p, hsa-miR-34c-5p, hsa-miR-1266-5p, hsa-miR-588, hsa-miR-6745, hsa-miR-1587, hsa-miR-6507-3p, hsa-miR-34a-5p, hsa-let-7c-5p, hsa-miR-4701-5p, hsa-miR-5691, hsa-miR-6516-5p,
hsa-miR-21-5p, hsa-miR-4735-3p, hsa-miR-1202, hsa-miR-4633-3p, hsa-miR-4691-3p, hsa-miR-106a-5p, hsa-miR-3187-3p, hsa-miR-195-5p, hsa-miR-5000-3p, hsa-miR-512-3p, hsa-miR-6826-5p, hsa-miR-455-3p, hsa-miR-4656, hsa-miR-3190-5p, hsa-miR-4295, hsa-miR-449a, hsa-miR-2682-5p, hsa-miR-6832-3p, hsa-miR-6829-5p, hsa-miR-513c-5p, hsa-miR-4693-3p, hsa-miR-4430, hsa-miR-514b-3p, hsa-miR-4687-3p, hsa-miR-7854-3p,
hsa-miR-873-5p, hsa-miR-4709-3p, hsa-miR-4446-5p, hsa-miR-6839-3p, hsa-miR-4772-3p, hsa-miR-324-3p, hsa-miR-211-5p, hsa-miR-186-5p, hsa-miR-4478, hsa-miR-5194, hsa-miR-371a-3p, hsa-miR-599, hsa-miR-4797-5p, hsa-miR-3135b, hsa-miR-4682, hsa-miR-134-5p, hsa-miR-4700-3p, hsa-miR-3681-3p, hsa-miR-623, hsa-miR-23a-3p, hsa-miR-6838-5p, hsa-miR-3609, hsa-miR-126-5p, hsa-miR-215-5p, hsa-miR-4762-5p,
hsa-miR-661, hsa-miR-323a-3p, hsa-miR-19b-2-5p, hsa-miR-296-5p, hsa-miR-6500-5p, hsa-miR-33b-5p, hsa-miR-4492, hsa-miR-135b-5p, hsa-miR-3670, hsa-miR-378a-3p, hsa-miR-17-5p, hsa-miR-4436b-3p, hsa-miR-152-3p, hsa-miR-8071, hsa-miR-516a-5p, hsa-miR-7843-5p, hsa-miR-7974, hsa-miR-548ah-5p, hsa-miR-5196-3p, hsa-miR-6738-5p, hsa-miR-6504-5p, hsa-miR-1304-5p, hsa-miR-494-3p, hsa-miR-4435, hsa-miR-520g-3p,
hsa-let-7i-5p, hsa-miR-30d-3p, hsa-miR-26b-5p, hsa-miR-128-3p, hsa-miR-642a-3p, hsa-miR-4786-5p, hsa-miR-6768-5p, hsa-miR-6888-5p, hsa-miR-548s, hsa-miR-4330, hsa-miR-135a-5p, hsa-miR-3065-5p, hsa-miR-6876-5p, hsa-miR-377-5p, hsa-miR-302a-5p, hsa-miR-1914-3p, hsa-miR-487b-3p, hsa-miR-1180-5p, hsa-miR-375-3p, hsa-let-7e-5p, hsa-miR-16-5p, hsa-miR-520c-3p, hsa-miR-4800-5p, hsa-miR-125a-5p, hsa-miR-3154,
hsa-miR-885-3p, hsa-miR-6847-5p, hsa-miR-27b-3p, hsa-miR-20a-5p, hsa-miR-302d-3p, hsa-miR-548aa, hsa-miR-92b-3p, hsa-miR-33a-5p, hsa-miR-6798-5p, hsa-miR-6729-5p, hsa-miR-302e, hsa-miR-4632-5p, hsa-miR-4647, hsa-miR-660-3p, hsa-miR-1248, hsa-miR-548ap-3p, hsa-miR-8083, hsa-miR-3159, hsa-miR-98-5p, hsa-miR-185-5p, hsa-miR-4793-3p, hsa-miR-6734-5p, hsa-miR-451a, hsa-miR-5580-5p, hsa-miR-129-2-3p,
hsa-miR-3666, hsa-miR-3926, hsa-miR-520b-3p, hsa-miR-4284, hsa-miR-373-3p, hsa-miR-642b-3p, hsa-miR-6879-5p, hsa-miR-6829-3p, hsa-miR-4666a-5p, hsa-miR-8074, hsa-miR-222-3p, hsa-miR-4326, hsa-miR-320b, hsa-miR-6515-5p, hsa-miR-6499-3p, hsa-miR-6791-3p, hsa-miR-6890-3p, hsa-miR-6854-5p, hsa-miR-4465, hsa-miR-4638-5p, hsa-miR-212-3p, hsa-miR-31-3p, hsa-miR-5001-5p, hsa-miR-4252, hsa-miR-29a-3p,
hsa-miR-6874-5p, hsa-miR-4486, hsa-miR-212-5p, hsa-miR-6721-5p, hsa-miR-1297, hsa-miR-655-5p, hsa-miR-17-3p, hsa-miR-92a-3p, hsa-miR-372-3p, hsa-miR-4677-3p, hsa-miR-6809-5p, hsa-miR-19b-1-5p, hsa-miR-3184-5p, hsa-miR-29b-1-5p, hsa-miR-4707-5p, hsa-miR-26a-5p, hsa-miR-3672, hsa-miR-6792-3p, hsa-miR-520h, hsa-miR-5002-5p, hsa-miR-1307-3p, hsa-miR-148a-3p, hsa-miR-548t-3p, hsa-miR-19a-3p, hsa-miR-6732-5p,
hsa-miR-3133, hsa-miR-3689d, hsa-miR-4539, hsa-miR-6805-3p, hsa-miR-519d-5p, hsa-miR-15a-5p, hsa-miR-8060, hsa-let-7b-5p, hsa-miR-4498, hsa-miR-6880-5p, hsa-miR-499b-3p, hsa-miR-34a-3p, hsa-miR-4439, hsa-miR-24-3p, hsa-miR-4426, hsa-miR-6868-5p, hsa-miR-15b-5p, hsa-miR-155-5p, hsa-miR-3119, hsa-miR-3194-3p, hsa-miR-204-5p, hsa-miR-152-5p, hsa-miR-363-5p, hsa-miR-5586-3p, hsa-miR-4436a,
hsa-miR-762, hsa-miR-4639-5p, hsa-miR-3179, hsa-miR-6512-3p, hsa-miR-618, hsa-miR-4257, hsa-miR-1304-3p, hsa-miR-3616-5p, hsa-miR-548au-3p, hsa-let-7f-5p, hsa-miR-4772-5p, hsa-miR-301b-3p, hsa-miR-4289, hsa-miR-940, hsa-miR-939-3p, hsa-miR-4316, hsa-miR-4755-5p, hsa-miR-30d-5p, hsa-miR-145-5p, hsa-miR-532-3p, hsa-miR-151a-5p, hsa-miR-302b-3p, hsa-miR-1827, hsa-miR-6851-5p, hsa-miR-196a-5p,
hsa-miR-196b-5p, hsa-miR-3652, hsa-miR-519d-3p, hsa-miR-301a-3p, hsa-miR-3919, hsa-miR-5001-3p, hsa-miR-586, hsa-miR-744-5p, hsa-miR-3064-5p, hsa-miR-3136-5p, hsa-miR-1236-5p, hsa-miR-4304, hsa-miR-4675, hsa-miR-4708-3p
